# negative regulation of glutamate receptor signaling pathway

Organism: Sus scrofa
Source: Gene Ontology annotations
Aspect: biological process
Evidence codes: IEA electronic annotation

Any process that stops, prevents or reduces the frequency, rate or extent of glutamate receptor signaling pathway.

Genes annotated directly (1):
- EPHB2 (EPH receptor B2): involved in, IEA

Identifier: GO:1900450
Synonyms: down regulation of glutamate receptor signaling pathway; down regulation of glutamate signaling pathway; down regulation of glutamate signalling pathway; down-regulation of glutamate receptor signaling pathway; down-regulation of glutamate signaling pathway; down-regulation of glutamate signalling pathway
Parent terms: is a negative regulation of signal transduction; is a regulation of glutamate receptor signaling pathway
Regulates: negatively regulates glutamate receptor signaling pathway
